Organism: Homo sapiens
Source: miEAA, miRTarBase mature

microRNAs (1):
hsa-miR-106b-3p

microRNA set: STAG3L2
